Hyperimmunoglobulinemia D with periodic fever ORPHA:343
Homo sapiens, Enrichr library Orphanet Augmented 2021

Set type: genes associated with a disease
Resource: http://www.orphadata.org/

Genes (101):
VARS1 REEP6 WDR5 PUSL1 PSMD3 MCAT CTU2 LONP1 ATAD3A CYC1 TM7SF2 HRAS ERG28 DOLK APEH WDR18 EBP HACL2 MVK MRPL12 FDX2 DPP3 FARSA MLST8 TRAF4
SAC3D1 YIF1A PUF60 RRP9 POLD2 PMPCA GALE RITA1 DYNC2I2 NTHL1 DHCR24 PCYT2 ARMC6 PRMT1 SQLE MRPS26 TRAF7 SLC52A2 FBXW9 FDFT1 MMAB SLX9 TUFM USP5 FDPS
ECI1 GFER TUT1 SARS2 TBL3 AHCY MDH2 TRMT61A NSDHL NAXE FASN TPRN NR2F6 MRPL38 MRPS2 HSPBP1 TARBP2 PSMD8 TIMM44 LSS DHCR7 FDXR MVD NOC2L AP1S1
MACROD1 TTLL12 PEX14 SLC25A1 CLUH HGH1 CHID1 TRAP1 TMEM177 ARFIP2 SLC33A2 NUDT8 ISOC2 RCC1L BCAT2 MRPL4 DDX54 RECQL4 GCAT RUVBL2 TMEM161A PEMT THOP1 SLC25A10 CCDC51
JMJD4
